Organism: Mus musculus
Source: miEAA, GO Annotations indirect mature

microRNAs (6):
mmu-miR-466f-3p, mmu-miR-466m-3p, mmu-miR-466o-3p, mmu-miR-466q, mmu-miR-467f, mmu-miR-669c-3p

microRNA set: tryptophan 2,3-dioxygenase activity (GO:0004833)
